Organism: Homo sapiens
Source: Orphanet rare diseases and associated genes

Associated genes (4):
- TMEM43 (transmembrane protein 43): disease-causing germline mutation(s), PMID:21391237
- SYNE2 (spectrin repeat containing nuclear envelope protein 2): disease-causing germline mutation(s), (not yet assessed)
- SYNE1 (spectrin repeat containing nuclear envelope protein 1): disease-causing germline mutation(s), (not yet assessed)
- LMNA (lamin A/C): disease-causing germline mutation(s)

Disease: Autosomal dominant Emery-Dreifuss muscular dystrophy
Identifier: ORPHA:98853
Parent terms: is a Emery-Dreifuss muscular dystrophy; is a Laminopathy with striated muscle involvement
